Gene set: ect2
Organism: Homo sapiens
Source: Harmonizome dataset GeneRIF Biological Term Annotations
Set type: biological term
Association: gene-biological term associations from literature-supported statements describing functions of genes
Measurement: association by literature curation
epithelial cell transforming 2. The protein encoded by this gene is a guanine nucleotide exchange factor and transforming protein that is related to Rho-specific exchange factors and yeast cell cycle regulators. The expression of this gene is elevated with the onset of DNA synthesis and remains elevated during G2 and M phases. In situ hybridization analysis showed that expression is at a high level in cells undergoing mitosis in regenerating liver. Thus, this protein is expressed in a cell cycle-dependent manner during liver regeneration, and is thought to have an important role in the regulation of cytokinesis. Several transcript variants encoding two different isoforms have been found for this gene. [provided by RefSeq, Apr 2012] (NCBI Entrez Gene Database, 1894)

Genes (25):
ARHGAP35, CDH1, CDK1, CUX1, E2F1, ECT2, IKBKG, KIF23, KIF3B, KRT4, MIR223, NEDD9, NET1, PARD6A, PKP4, PLK1, PRKCI, PRKCZ, RAC1, RACGAP1, RHOA, RHOB, TP53, TRIO, VAV3
